Kinase: BMX (BMX non-receptor tyrosine kinase)
Species: Homo sapiens
Database: KEA3, STRING.bind library
Content: physical partners from STRING

Interacting proteins (50):
GRAP, PDZD2, MAGI3, MAP2K1, LNX1, CASK, RUFY1, SGK3, PLCG2, CD4, CRK, MAP2K5, RHOA, GRB2, CAV1, HSP90AA1, HSP90AB1, INPPL1, CBLC, SHC4, IGDCC3, TP53, GRID2IP, PLCG1, BLNK,
CBL, WASL, PTPRQ, GRAP2, LRIT3, DLG5, PATJ, BIRC6, CBLB, LRIT1, GRAPL, MAP2K2, SHC3, WAS, VAV3, VAV2, TRAP1, NEDD9, VAV1, A1BG-AS1, SHC1, FN1, BCAR1, CRKL, SHC2
